# allergic disease

Organism: Homo sapiens
Source: DISEASES (Jensen lab), knowledge channel; confidence from 1 to 5

An immune system disease that is an exaggerated immune response to allergens, such as insect venom, dust mites, pollen, pet dander, drugs or some foods.

Genes annotated directly (2):
- FLG (filaggrin): confidence 5, MedlinePlus
- CARD11 (caspase recruitment domain family member 11): confidence 5, MedlinePlus

Further genes annotated to more specific terms (16):
ADAM33, ADGRE2, CDHR3, CHI3L1, DENND1B, DPP10, HLA-B, IRAK3, MUC7, NPSR1, ORMDL3, PLA2G7, PLCG2, PTGDR, TBX21, TPMT

Identifier: DOID:1205
Synonyms: allergic hypersensitivity disease; allergic reaction; allergic reactions; allergies; allergy; atopy
Parent terms: is a immune system disease
Child terms with annotated genes: erythema multiforme (1); drug allergy (2); Delayed Hypersensitivity (2); Immediate Hypersensitivity (16)
